Organism: Homo sapiens
Source: Enrichr library Orphanet Augmented 2021
Set type: genes associated with a disease
Resource: http://www.orphadata.org/

Genes (101):
NF1, CHL1, CNTN1, RANBP3L, TTBK2, GUCY1A2, LCA5, CAMSAP2, PSD3, AHCYL1, PDE8B, STXBP5L, PHYHIP, MAPK4, REEP1, KCNAB1, PREPL, SH3GL2, SCN2A, MRTFB, AHI1, LRP1B, SYBU, AKAP6, BACE1,
SLC25A27, DYNC2H1, DIXDC1, TCEAL6, FGF14, RGS7BP, BTBD3, ANK2, LMO3, PTPRT, TRIM2, SV2B, NTRK3, GPM6B, SCD5, DPY19L2, KIF1B, CPLANE1, AKAP11, NTRK2, SLCO1C1, AQP4, SPARCL1, CEP126, FMNL2,
LANCL1, LIMCH1, DLG2, STOX2, FBXL2, KCTD16, SIK2, PCLO, RIMS1, KCNIP4, NFIA, CSRNP3, LRRC49, SNAP25, LGI3, PEX5L, PRKAA2, MAGI3, DCLK2, MAP6, GRIA2, SNAP91, CLASP2, MAPK10, MAP2,
GARNL3, NBEA, STXBP1, LIFR, FAM13C, MTMR7, ARHGAP21, RAPGEF4, DST, MARK1, ITSN1, PDZD2, PCSK1, TTC3, APC, GRM5, HYDIN2, TTLL7, HSPA12A, EPB41L1, RUFY3, LONRF2, PDE1A, LRRTM2, ERBB4,
SPATA7

Gene set: Autosomal dominant striatal neurodegeneration ORPHA:228169
